Organism: Gallus gallus
Source: Gene Ontology annotations
Aspect: molecular function
Evidence codes: IEA electronic annotation

Genes annotated directly (3):
- OCRL (OCRL, inositol polyphosphate-5-phosphatase): enables, IEA
- INPP5B (inositol polyphosphate-5-phosphatase B): enables, IEA
- MINPP1 (multiple inositol-polyphosphate phosphatase 1): enables, IEA

Further genes annotated to more specific terms (14):
- SYNJ1 (synaptojanin 1)
- INPPL1B
- IMPA2 (inositol monophosphatase 2)
- SYNJ2 (synaptojanin 2)
- INPP5A (inositol polyphosphate-5-phosphatase A)
- INPP5J (inositol polyphosphate-5-phosphatase J)
- INPP5E (inositol polyphosphate-5-phosphatase E)
- INPP1 (inositol polyphosphate-1-phosphatase)
- INPP5D (inositol polyphosphate-5-phosphatase D)
- BPNT1 (3'(2'), 5'-bisphosphate nucleotidase 1)
- INPP5K (inositol polyphosphate-5-phosphatase K)
- IMPA1 (inositol monophosphatase 1)
- PTEN (phosphatase and tensin homolog)
- INPP5F (inositol polyphosphate-5-phosphatase F)

GO term: inositol phosphate phosphatase activity
Catalysis of the reaction: inositol phosphate(n) + H2O = inositol phosphate(n-1) + phosphate. This reaction is the removal of a phosphate group from an inositol phosphate.
Identifier: GO:0052745
Parent terms: is a phosphatase activity
Child terms with annotated genes: inositol hexakisphosphate phosphatase activity (1); inositol bisphosphate phosphatase activity (4); inositol trisphosphate phosphatase activity (11); inositol tetrakisphosphate phosphatase activity (2); inositol pentakisphosphate phosphatase activity (2); inositol monophosphate phosphatase activity (3)
